GO term: negative regulation of endocytosis
Species: Sus scrofa
Database: Gene Ontology annotations
Description: Any process that stops, prevents, or reduces the frequency, rate or extent of endocytosis.
Identifier: GO:0045806
Synonyms: down regulation of endocytosis; down-regulation of endocytosis; downregulation of endocytosis
Parent terms: is a regulation of endocytosis; is a negative regulation of transport; is a negative regulation of cellular component organization
Regulates: negatively regulates endocytosis
Child terms with annotated genes: negative regulation of receptor-mediated endocytosis (11); negative regulation of pinocytosis (3); negative regulation of phagocytosis (7); negative regulation of caveolin-mediated endocytosis (3)
Aspect: biological process
Evidence codes: IEA electronic annotation

Genes annotated directly (3):
- LRSAM1 (leucine rich repeat and sterile alpha motif containing 1): involved in, IEA
- NOC4L (nucleolar complex associated 4 homolog): involved in, IEA
- SNX33 (sorting nexin 33): involved in, IEA

Further genes annotated to more specific terms (20):
ACADS ADIPOQ ANKRD13A ANKRD13B ANKRD13D APOC3 DYSF LRPAP1 NEU3 NR1H2 NR1H3 PCSK9 PIP4P2 PLSCR1 PROM2 PRTN3 RACK1 SIGLEC1 UBQLN2 UNC119
